P05726 2 arachidonoylglycerol biosynthesis
Mus musculus, miEAA, miRWalk Pathways mature

microRNAs (1):
- mmu-miR-467b-5p
